Gene set: abnormal oviduct size
Species: Mus musculus (genes given as human orthologs)
Database: Harmonizome dataset MPO Gene-Phenotype Associations
Description: anomaly in the average size of the tube through which the ova pass from the ovary to the uterus (Mammalian Phenotype Ontology, MP_0009063)
Link: http://www.informatics.jax.org/searches/Phat.cgi?id=MP:0009063
Set type: phenotype
Association: gene-phenotype associations from phenotyping studies of knockout mice
Measurement: association by various assays depending on phenotype

Genes (8):
- WNT7A (Wnt family member 7A)
- FOXC1 (forkhead box C1)
- PAX8 (paired box 8)
- VGF (VGF nerve growth factor inducible)
- POSTN (periostin)
- CBL (Cbl proto-oncogene)
- WNT9B (Wnt family member 9B)
- SAFB (scaffold attachment factor B)
